Organism: Mus musculus
Source: Mouse Genome Informatics, Mammalian Phenotype annotations of single-gene genotypes

Genes whose perturbation gives this phenotype (14):
- Del(16Dgcr2-Hira)1Rak: Del(16Dgcr2-Hira)1Rak/+ PMID:11239417
- Foxc1 (forkhead box C1): Foxc1<tm1Blh>/Foxc1<tm1Blh> PMID:10479458
- Cacna1c (calcium channel, voltage-dependent, L type, alpha 1C subunit): Cacna1c<tm1Itl>/Cacna1c<tm1Itl> PMID:21216955
- Hpgd (hydroxyprostaglandin dehydrogenase 15 (NAD)): Hpgd<tm1Bhk>/Hpgd<tm1Bhk> PMID:11821873
- Rbpms (RNA binding protein gene with multiple splicing): Rbpms<em1Eno>/Rbpms<em1Eno> PMID:35472321
- Ednra (endothelin receptor type A): Ednra<tm1Ywa>/Ednra<tm1Ywa> PMID:9449664
- Gpc3 (glypican 3): Gpc3<tm1Snd>/Y PMID:19733558
- Smarca4 (SWI/SNF related, matrix associated, actin dependent regulator of chromatin, subfamily a, member 4): Smarca4<tm1.1Pcn>/Smarca4<+> PMID:21518954
- Matr3 (matrin 3): Matr3<Gt(RRR075)Byg>/Matr3<+> PMID:25574029
- Ptgs2 (prostaglandin-endoperoxide synthase 2): Ptgs2<tm1Unc>/Ptgs2<tm1Unc> PMID:11158594; Ptgs2<tm1Jed>/Ptgs2<tm1Jed> PMID:16732282
- Tfap2b (transcription factor AP-2 beta): Tfap2b<tm1Rbu>/Tfap2b<tm1Rbu> PMID:21829553; Tfap2b<tm1Rbu>/Tfap2b<+> PMID:21829553; Tfap2b<em1Fenli>/Tfap2b<em1Fenli> PMID:29804851
- Ptger4 (prostaglandin E receptor 4 (subtype EP4)): Ptger4<tm1Sna>/Ptger4<tm1Sna> PMID:9600059; Ptger4<tm1Bhk>/Ptger4<tm1Bhk> PMID:9363893; Ptger4<tm1Matb>/Ptger4<tm1Matb> PMID:15354288; 1 more
- Slco2a1 (solute carrier organic anion transporter family, member 2a1): Slco2a1<tm1Vsch>/Slco2a1<tm1Vsch> PMID:20083684; Slco2a1<tm1.2Vsch>/Slco2a1<tm1.2Vsch> PMID:20083684
- Pcsk5 (proprotein convertase subtilisin/kexin type 5): Pcsk5<vcc>/Pcsk5<vcc> PMID:18519639

Phenotype: patent ductus arteriosus
failure of the fetal connection between the aorta and pulmonary artery to close after birth
Identifier: MP:0003139
Synonyms: dominant ductus arteriosus; patent arterial duct; PDA; persistent ductus arteriosus
Parent terms: is a abnormal vascular regression; is a abnormal fetal ductus arteriosus morphology
